# calcium ion import across plasma membrane

Organism: Candidozyma auris
Source: Gene Ontology annotations
Aspect: biological process
Evidence codes: IEA electronic annotation

The directed movement of calcium ions from outside of a cell, across the plasma membrane and into the cytosol.

Genes annotated directly (3):
- B9J08_002725: acts upstream of or within, IEA
- B9J08_000473: acts upstream of or within, IEA
- CCH1 (Cch1p): acts upstream of or within, IEA

Identifier: GO:0098703
Synonyms: calcium ion import into cell; calcium ion uptake into cell
Parent terms: is a calcium ion import; is a calcium ion transmembrane import into cytosol; is a inorganic cation import across plasma membrane; is a calcium ion import into cytosol
